microRNA set: NONMMUG002398
Species: Mus musculus
Database: miEAA, NPInter mature

microRNAs (1):
mmu-miR-744-5p
